GO term: nucleoplasm
Species: Macaca mulatta
Database: Gene Ontology annotations
Description: That part of the nuclear content other than the chromosomes or the nucleolus.
Identifier: GO:0005654
Parent terms: is a cellular anatomical structure; part of nuclear lumen
Child terms with annotated genes: histone deacetylase complex (77); nuclear pre-replicative complex (2); transcription elongation factor complex (52); nuclear body (714); DNA replication preinitiation complex (13); histone methyltransferase complex (72); nuclear DNA-directed RNA polymerase complex (72)
Aspect: cellular component
Further genes annotated only to more specific terms: 356
Evidence codes: IBA biological aspect of ancestor; IEA electronic annotation; ISS sequence or structural similarity

Genes annotated directly (9):
- DHX9 (DExH-box helicase 9): located in, IEA | part of, IEA
- HNRNPU (heterogeneous nuclear ribonucleoprotein U): part of, IEA
- MYC (MYC proto-oncogene, bHLH transcription factor): located in, IEA; ISS
- NUCLEOLIN (nucleolin multifunctional protein): located in, IEA | part of, IEA
- NUP98 (nucleoporin 98 and 96 precursor): located in, IEA | part of, IEA
- PIAS1 (protein inhibitor of activated STAT 1): is active in, IBA; IEA
- PML (PML nuclear body scaffold): located in, IEA; ISS | is active in, IBA
- RNGTT (RNA guanylyltransferase and 5'-phosphatase): located in, IEA | is active in, IEA
- TAF1 (TATA-box binding protein associated factor 1): colocalizes with, IEA

Genes annotated directly: is active in, IBA | located in, IEA (118):
- MGMT (O-6-methylguanine-DNA methyltransferase)
- MACROD2 (mono-ADP ribosylhydrolase 2)
- TRIM22 (tripartite motif containing 22)
- TASOR2 (transcription activation suppressor family member 2)
- PATZ1 (POZ/BTB and AT hook containing zinc finger 1)
- TRIM68 (tripartite motif containing 68)
- SUGP2 (SURP and G-patch domain containing 2)
- WRN (WRN RecQ like helicase)
- ZNF318 (zinc finger protein 318)
- OARD1 (O-acyl-ADP-ribose deacylase 1)
- ARGLU1 (arginine and glutamate rich 1)
- LOC703365
- ZC3H8 (zinc finger CCCH-type containing 8)
- FANCI (FA complementation group I)
- ZBTB33 (zinc finger and BTB domain containing 33)
- LRMDA (leucine rich melanocyte differentiation associated)
- HNRNPAB (heterogeneous nuclear ribonucleoprotein A/B)
- TARDBP (TAR DNA binding protein)
- SHQ1 (SHQ1, H/ACA ribonucleoprotein assembly factor)
- A0A5F8A4L4
- IBTK (inhibitor of Bruton tyrosine kinase)
- PCBP1 (poly(rC) binding protein 1)
- PPM1G (protein phosphatase, Mg2+/Mn2+ dependent 1G)
- HOXB4 (homeobox B4)
- SPIN1 (spindlin 1)
- CLASRP (CLK4 associating serine/arginine rich protein)
- TRIM45 (tripartite motif containing 45)
- FAAP100 (FA core complex associated protein 100)
- HNRNPF (heterogeneous nuclear ribonucleoprotein F)
- TASOR (transcription activation suppressor)
- ZBTB35 (zinc finger and BTB domain containing 35)
- LOC718510
- MAML1 (mastermind like transcriptional coactivator 1)
- PCBD1 (pterin-4 alpha-carbinolamine dehydratase 1)
- A0A5F8A5A0
- SH3RF2 (SH3 domain containing ring finger 2)
- LRRC27 (leucine rich repeat containing 27)
- DTX2 (deltex E3 ubiquitin ligase 2)
- RBM48 (RNA binding motif protein 48)
- SNRNP48 (small nuclear ribonucleoprotein U11/U12 subunit 48)
- NOC2L (NOC2 like nucleolar associated transcriptional repressor)
- THAP11 (THAP domain containing 11)
- MIER3 (MIER family member 3)
- PPP4R3A (protein phosphatase 4 regulatory subunit 3A)
- ALKBH3 (alkB homolog 3, alpha-ketoglutarate dependent dioxygenase)
- ZBTB6 (zinc finger and BTB domain containing 6)
- GPATCH11 (G-patch domain containing 11)
- HNRNPD (heterogeneous nuclear ribonucleoprotein D)
- SREK1 (splicing regulatory glutamic acid and lysine rich protein 1)
- BUB3 (BUB3 mitotic checkpoint protein)
- MORC4 (MORC family CW-type zinc finger 4)
- A0A5F7ZSP5
- NCOA5 (nuclear receptor coactivator 5)
- SPDYA (speedy/RINGO cell cycle regulator family member A)
- DTX1 (deltex E3 ubiquitin ligase 1)
- MBNL3 (muscleblind like splicing regulator 3)
- MINDY2 (MINDY lysine 48 deubiquitinase 2)
- FAM124B (family with sequence similarity 124 member B)
- HEXIM1 (HEXIM P-TEFb complex subunit 1)
- PPHLN1 (periphilin 1)
- PCBP2 (poly(rC) binding protein 2)
- ESRP2 (epithelial splicing regulatory protein 2)
- MAML2 (mastermind like transcriptional coactivator 2)
- F7DC82
- RAD23A (RAD23 homolog A, nucleotide excision repair protein)
- MINDY1 (MINDY lysine 48 deubiquitinase 1)
- PIAS2 (protein inhibitor of activated STAT 2)
- RAD23B (RAD23 homolog B, nucleotide excision repair protein)
- ZBTB34 (zinc finger and BTB domain containing 34)
- PALB2 (partner and localizer of BRCA2)
- PIR (pirin)
- CHCHD1 (coiled-coil-helix-coiled-coil-helix domain containing 1)
- ZBTB12 (zinc finger and BTB domain containing 12)
- SETBP1 (SET binding protein 1)
- MBNL2 (muscleblind like splicing regulator 2)
- OGFOD2 (2-oxoglutarate and iron dependent oxygenase domain containing 2)
- PROB1 (proline rich basic protein 1)
- ZBTB14 (zinc finger and BTB domain containing 14)
- OAS1 (2'-5'-oligoadenylate synthetase 1)
- SIRT1 (sirtuin 1)
- HNRNPH3 (heterogeneous nuclear ribonucleoprotein H3)
- SPIDR (scaffold protein involved in DNA repair)
- HEMGN (hemogen)
- EID2 (EP300 interacting inhibitor of differentiation 2)
- IFI16 (interferon gamma inducible protein 16)
- DENND2C (DENN domain containing 2C)
- NUFIP2 (nuclear FMR1 interacting protein 2)
- DTX3L (deltex E3 ubiquitin ligase 3L)
- SMUG1 (single-strand-selective monofunctional uracil-DNA glycosylase 1)
- ZMIZ2 (zinc finger MIZ-type containing 2)
- AKIP1 (A-kinase interacting protein 1)
- ANKRD12 (ankyrin repeat domain 12)
- MBNL1 (muscleblind like splicing regulator 1)
- ARID1B (AT-rich interaction domain 1B)
- HNRNPDL (heterogeneous nuclear ribonucleoprotein D like)
- EMSY (EMSY transcriptional repressor, BRCA2 interacting)
- INIP (INTS3 and NABP interacting protein)
- SAAL1 (serum amyloid A like 1)
- A0A1D5QKR8
- ASH1L (ASH1 like histone lysine methyltransferase)
- ZBTB25 (zinc finger and BTB domain containing 25)
- ESRP1 (epithelial splicing regulatory protein 1)
- SHC3 (SHC adaptor protein 3)
- MTA1 (metastasis associated 1)
- CCDC106 (coiled-coil domain containing 106)
- HOXC4 (homeobox C4)
- EFCAB6 (EF-hand calcium binding domain 6)
- ARID1A (AT-rich interaction domain 1A)
- CENPN (centromere protein N)
- ANKLE1 (ankyrin repeat and LEM domain containing 1)
- AIM2 (absent in melanoma 2)
- IL37 (interleukin 37)
- PRR13 (proline rich 13)
- MACROD1 (mono-ADP ribosylhydrolase 1)
- NASP (nuclear autoantigenic sperm protein)
- MYCT1 (MYC target 1)
- HIC2 (HIC ZBTB transcriptional repressor 2)
- LIN9 (lin-9 DREAM MuvB core complex component)

Genes annotated directly: located in, IEA (2419):
NEK6, PIF1, EXOSC3, GPKOW, AGL, FUBP1, FMR1, STX12, CABIN1, DPY30, NOL4, NR2C1, RPS19BP1, NAALADL2, ITFG2, NF1, APEX2, DIS3, FOXO3, AAAS, ZNF16, DYRK1B, ERCC1, SOX5, TCF7,
JADE2, ZNF234, SYNCRIP, RP9, KPNA2, YY1, PRDM10, HNRNPM, GPATCH3, E2F7, MTA3, PPP4C, SMARCA5, SP100, MEIS1, PAF1, NKX2-5, MINDY3, APLF, MYO5C, RNF20, MCM2, PSMB2, SNIP1, U2AF1,
AP5Z1, RFX5, CAMKK2, VEZF1, MED21, USP7, HNRNPH1, TRMT6, YY1AP1, CHP2, FOXP2, POLM, HOXB7, CWC27, ZNF217, POLR2I, ATR, ABI2, TFCP2, USP4, SPMIP6, MPG, RTRAF, NEIL1, UNG,
AK9, ANKRD10, TFPT, LSG1, TCF3, ANLN, ZSCAN26, CCDC51, SGTA, RFC4, PPIG, ZCCHC8, COMMD10, ZNF425, NUP37, BRD3, POLR2F, BTAF1, HSF2BP, CDKN1B, KRT8, ZNF641, USP24, PSMC3IP, POLR2K,
HMBOX1, INTS5, AQR, EIF3L, SMNDC1, FBXO45, SOCS1, ZNF521, MED19, RXRA, PPM1H, PUM3, METTL16, TMEM94, ZNF687, BABAM1, SOD1, A0A5F8A8A4, PSMD3, NRDE2, ADARB1, NUDT15, MEAF6, SNAI1, SMARCD3,
NSMCE4A, TACC2, HNF4A, NELFE, ING4, SNRNP200, CAMKMT, GSK3B, FOS, PIP5K1C, LYST, SYNE2, MAD2L2, KIF20B, SNRPA, TATDN1, KHDC4, SDCBP, SP1, MCL1, CDC14A, TLK2, FARSB, PLAG1, PRPF19,
CCNA2, SCAF8, PHF8, ZBTB7B, TOX3, TMEM98, ELP4, STK35, CHD5, AK6, BRAT1, PRPF3, FOXN2, ELOA, HR, MBD2, GEMIN5, SAP30L, POLR3D, GTF3C2, HNF4G, SH3D19, GATAD1, TIAL1, ZNF577,
INO80E, NFIA, CARM1, COMMD8, MFAP3L, DNAJB1, CDC40, CENPO, VWA5A, BATF3, RGCC, UBR5, UBN2, ZNF530, SPAST, IRF2BP2, ZNF540, ZNF256, FANCA, ANKRD37, WDHD1, NIBAN2, TAF3, NCOA2, RERE,
FSBP, SSRP1, TNPO3, HRAS, ALDH1A3, DBF4, ZMYM6, LOC106993074, RING1, PURB, ZNF143, HIF3A, ZNF623, NEDD9, CAND1, MYNN, DTL, GCC2, DLST, MICAL3, KRR1, SMARCA1, ANKRD1, TRIP12, DAAM2,
RNF7, RBM5, KDM4A, MASTL, PSMC4, LDOC1, ELF2, ATF7IP, PAPOLG, NCAPH2, TIMELESS, ING2, SAP30, HDGFL2, LOC717978, POLR2H, IP6K1, AHR, DACH1, TRA2B, KLF6, DCUN1D3, TXNRD1, CPSF1, ZNF148,
GON7, CGRRF1, PRKD2, ETS1, SPATA24, ZHX3, SRSF2, C2CD4A, ADARB2, EPM2A, KAZN, COPS7A, XRCC5, THAP1, PUF60, STAT1, C13H2orf42, PPARA, TSPAN2, ING3, SMCHD1, DXO, HNRNPUL1, POLR3F, CLNS1A,
WDR4, GSTCD, HLF, BAHD1, LOC694533, POLK, BRSK1, INTS12, ZNF451, E4F1, RNF187, BAP1, TWIST2, DNAJB4, TSPAN5, KMT2A, ANKRD23, SENP3, TEX10, FANCE, NSMCE2, NCAPD3, SFMBT1, ZFHX3, FOXA3,
SCAF11, DERPC, EIF6, NPLOC4, NXF1, FEM1C, PPARGC1A, RORA, TNIP1, SNAPC3, VRK3, HMGB2, BLZF1, TNPO1, SUPT16H, GPS2, XPO5, GABPA, ELP1, ZNF778, CLP1, H1-5, CDKL2, PKN2, PSMB6,
METTL1, NSMCE1, ZNF653, TOP1, FBXW7, H1-0, TOX2, SAP18, CPSF7, TEAD2, TSN, CBX7, SRSF8, ZNF335, HIF1A, THAP10, ZBED4, C19H19orf33, PSPC1, HCFC1, LOC706619, RAI1, USP1, CIB1, ZNF227,
ZNF674, SKIC8, TRAPPC12, ATF1, CEBPZ, AKIRIN1, PLRG1, ZNF559, MCMBP, RIF1, DCLRE1B, UHRF2, ARNT, CCNG1, MCTP2, ZNF225, RPRD1B, FLYWCH1, EFNB2, ZNF879, PBXIP1, DLX4, KNL1, SREBF1, PTK6,
SESN1, CENPQ, KANSL1, NUTF2, RAG1, ZNF436, DDX20, CBLL1, USP3, NUFIP1, CHD9, SIVA1, RALBP1, H3Y1, PRKAA2, CDKN2AIP, TAB2, SAFB, SIX1, DYRK1A, ZNF300, ZBTB38, MTF1, IPO11, RAD18,
DOT1L, PPP2R5D, AKAP8, ELP2, UBASH3A, CXXC5, DUSP11, DYNLL1, LMNA, THOC6, SNW1, MAB21L2, NCOA6, EAF2, H3-3B, HDAC3, ZC3H12D, ARRB1, DOK7, ZNF350, PLEKHA1, ZMYND8, MED27, NRCAM, RAB3IP,
PHF11, MLLT1, RGS6, IRF7, PRKDC, INTS13, DLX1, PTPN23, FAM50A, PKP2, NACC1, KLF16, SRPK2, MBD3L1, SRP19, CRTC3, H2AC12, IFI35, NFKBIL1, TSLIG3B, NOSIP, RPL5, ESRRG, BACH2, SNRPB,
CC2D1B, RNF38, UPP1, MYBL2, CTCF, MAD1L1, USP48, HES1, MEN1, HMG20B, SOX4, FERMT2, EGR3, GTF2H3, CCND1, MTF2, NOL4L, APOL6, FNBP4, MLLT3, HCFC2, STAC3, KDM3B, SNAPC5, CERS3,
CREBBP, NMD3, GLI1, EP400, VDR, IK, NUP50, PAK5, FAM32A, GSDMD, TSEN34, PKP3, F6PS34, JARID2, ZFP30, DZIP1, FOXP1, BMAL2, SH3BP5, TRIM11, DEF6, HIRIP3, ZFP91, TFAP2A, TFAP2C,
ZKSCAN4, CASP6, UHRF1, MAZ, RBBP9, GTF3C4, VIRMA, ECT2, NXF3, BAZ2A, PARP11, ZMAT3, CCDC174, NFKB1, CERT1, MNAT1, PAK6, OAZ3, MED29, ARID5A, IRF8, CSTF1, SOX10, NR1H4, PRMT1,
HOXA3, EWSR1, FBXL17, ANKRD7, HIRA, METTL17, ANXA1, NVL, HOXC8, PSMA6, CHD4, RBM15, RASSF2, THAP7, PPP1R9B, FZR1, SGK2, HNRNPA2B1, LRRC42, PHF1, SCAF4, LOC716070, GATA2, HYPK, UBA6,
PRPF38A, F6SX23, SGPP1, SAFB2, CHMP7, PRDM2, GTF2I, KMT2C, RNF168, ORC4, TRIM27, RNF208, NANOS3, NEU3, LRIF1, HOMEZ, CITED2, MBIP, H2AC25, NTMT1, ETAA1, PHC2, SPAG7, EPOP, RPA2,
RPS6KB1, ZBED1, UBD, ERCC6L2, ERGIC1, CCNL1, IL33, PARP1, SIMC1, ZNF260, ZNF366, NR6A1, PNRC2, MAPKAPK2, MKNK1, ASF1B, MTREX, NFIC, CDC5L, RALY, TFDP3, RAVER1, HOXB5, MAPKAPK5, EYA1,
RRAGD, KANSL3, TOP2B, ZCCHC9, GRHL1, TRIM8, CDIP1, SP2, ORC5, ENY2, E2F3, CTR9, RPA3, ERCC4, SETD6, SERPINB10, PHF20, LMNB1, ABTB3, HLTF, FOXP3, BARD1, BUD13, SMCR8, ZNF367,
ILF3, MOB2, TONSL, COPS3, ARHGAP22, COPS6, BCOR, KCTD10, PARK7, NHEJ1, MYCBP2, RITA1, STK40, MAPKBP1, POLA1, PIK3C2A, NANOG, TSPYL1, DMAP1, CDC27, SH3BGRL2, CDK19, PDX1, RANBP3, ZNF594,
TAF4, IPO5, ELF1, ZNF589, ACIN1, MORC2, ELAVL1, PHB1, EXOSC9, BCORL1, H2AC14, MAPKAPK3, XRCC3, TARBP2, ZGPAT, POLR3E, BRD7, PCIF1, RBX1, ZNF354A, NEUROD4, NRG2, KPNA4, CENPU, CENPP,
U2SURP, NOVA1, PLCZ1, GMEB2, FANK1, ANKRD61, CEBPE, SPECC1, GRHL3, NUDT22, PSMA1, MAP3K2, MRTFA, GEMIN6, LOC699292, SNAPC1, BRCA2, HDGFL3, PTBP1, MCM10, ACD, TCEAL7, PRIMPOL, PCGF1, ODAM,
CDT1, ONECUT3, HOXA11, RNF169, NCKIPSD, DCAF1, CCNK, SAPCD2, ELK4, CACTIN, TFE3, PHF12, PWWP3A, MAPK8, WBP11, DDX49, SPI1, MAPK1, NSD2, PPP1CA, TLE1, CENPC, ZNF239, INCENP, KDM2B,
ZFP28, DERA, KPNB1, RAPGEF5, HSPB2, PHF21A, ATF5, TBP, DUSP10, CENPA, ANKRD28, SRCAP, MYBL1, UPF3A, COMMD1, RNF14, PSMG1, CMIP, KAT7, ZNF30, SIM2, MCC, FOXC2, ZNF595, ADAT1,
SATB2, VRK1, FOXK1, ZC3H13, STAT5A, PPIL2, RPAIN, POU3F4, CENPI, A0A5F7Z9X7, JADE3, DDN, CREM, SMARCC1, HNRNPH2, FAM131B, NUDT16, SP4, AURKB, ZNF655, CCDC110, AFF3, LOC715936, NFATC2, RAE1,
INO80, RBFOX1, ZNF84, COPS7B, NR0B1, PGLS, CBX4, POGZ, TCEA2, EPC1, ZIC1, DYRK3, TAF1C, CSTF2, DUSP4, GTF2A1L, PIP5K1A, ZFPM2, TFAP4, U2AF1L4, ZRANB1, TFDP2, H1-2, GZF1, PHOX2A,
WDR55, RBM45, PARP9, HSPH1, PCF11, LOC719262, BMS1, NSD3, NRIP1, HOXB6, XIAP, BATF, S100P, TDP1, TCF20, MAP2K6, WDR43, HOXD9, MSL1, CGGBP1, EHMT2, ERCC3, RGS12, USP15, HEY1,
ZNF224, MNT, RBL1, WEE2, RAD50, POT1, RBM17, PITX2, BDP1, ARID4A, ZBTB10, ABHD16B, JAZF1, DCAF11, EIF1AD, PRIM2, UBXN7, AKT3, FOXM1, POLR1E, CBX2, GATA3, HDAC4, RBAK, CUX1,
EXOSC10, DDX1, WWTR1, FOSL1, F7HQG4, SNF8, ZBTB1, SRF, LOC709083, ARIH1, SMARCAD1, CAMK4, KDM5A, HPSE, CIAO2A, CRYAA, A1CF, ADI1, NR2E1, PKNOX2, SGO1, SLC34A2, NUDCD1, TERT, PNKP,
HOXC11, ATF3, MEF2A, RORB, ZZZ3, ZGLP1, CCAR1, FAM217B, PPARGC1B, SNUPN, TTLL12, PCGF5, HMGN5, TLK1, WT1, ARID3A, CREB3L2, RXRB, ARID3B, RFWD3, GABPB1, CPSF6, DHRS2, GTF3C5, ZNF34,
ESRRB, FMN1, WDR3, WAPL, WDR26, ZNF485, NIPBL, PHF13, SLU7, BUD23, JUND, SREBF2, XRCC4, RLIM, ALAS1, CFAP68, TCF7L1, GATA6, MEF2D, CTC1, NAA11, KLF7, ZNF74, SP6, NAA38,
HIPK2, ALKBH8, SPEN, CDK5, FBXO32, TAF11, RPL26, TP53BP1, ALX4, TRIM24, E2F1, MED10, LIMD2, CCDC97, RACGAP1, MYB, ZNF606, MYF6, SYMPK, SETD5, POU2F3, MMACHC, TBL1XR1, PLEKHA7, DKC1,
RNPC3, MED1, LOC711376, PHF23, NEIL3, UBE2V2, KIFBP, SCRN2, DAP3, ERCC6, TRIM65, CCDC137, NOTCH3, DNTTIP1, NKTR, IPO7, PPME1, CPSF4, STAT4, SMC1A, NR3C2, INO80B, FAM107B, ALKBH1, TXNL4A,
QKI, DDX41, PRDM8, FEM1B, NCOR2, KHSRP, KLHL7, SPTY2D1, ZNF599, SV2C, TKT, PSIP1, HDAC10, ARMC8, ATF2, NSD1, PRR7, NXT1, CDCA2, TET2, UBE2O, CBFA2T3, FOSB, ZNF692, NAIF1,
CDKN2D, SMAD6, RFC2, NR1I3, TBPL1, SNRPC, MAGEC2, SGF29, ZNF500, PDIK1L, AFDN, HORMAD2, ZNF517, KIF18B, SENP7, FAAP24, SMARCD1, EFTUD2, FANCC, YEATS4, FOXF2, NR2F1, HINT1, PTPA, FBXO7,
MED6, UCHL5, PHACTR3, CENPH, ZNF394, EED, EZHIP, USP26, CTBP1, WBP2, KDM1B, ING5, ATXN7, TNIP2, JUN, MRE11, FYRD1, SUPT3H, EGR1, RANBP9, NR1H2, TMEM250, CUL3, IKZF5, XPO6,
ESR1, BCL7B, PRDM4, URI1, CIPC, DRG1, POLL, NTAQ1, CASZ1, DCAF8, ZNF789, ZNF219, GPRASP3, NUF2, SERTAD4, SNRNP70, H2AC6, CHAF1A, HOXD11, PTHLH, EZH2, RFXANK, DCTPP1, HAT1, ZC3H12A,
MAD2L1BP, RBL2, LSM10, TRERF1, GATA1, DDX5, NR5A2, SMAD7, ORC2, FEN1, PPARG, HMGCS1, LSM11, KANSL2, TJP3, SOX7, F7FNY0, MED9, NOP53, CHD7, DNMT3A, LTV1, CDC73, FAM222B, KDM2A,
STRADA, MKLN1, RTF2, MAEA, PIN4, ICE1, ALKBH2, ATAD2B, SPRED1, SUB1, OGT, HASPIN, ATOH7, SATB1, CDC45, ITSN1, WDR5B, SALL4, POU2F2, DROSHA, NUMA1, A0A5F8AMX2, SGO2, NAP1L4, PYCARD,
TTC5, MED26, ECD, E2F8, GSDMA, ZEB1, RAD17, RRM2B, NFS1, HOXA7, MSH2, POLH, SFMBT2, BCL9L, ZHX2, KDM6B, TBX3, TET1, SPATA13, SUZ12, LANCL2, ZNF395, PPP6R3, F7GPG9, LIG4,
ILF2, SLTM, EIF4EBP1, CUTC, CLK3, TPX2, ZNF554, BCL3, DOCK10, BCL11A, ZNF470, HOXB13, DBF4B, NOP14, ORC1, RBM27, DHX8, POLR2E, TAF10, UBR4, CDK14, MAPK10, HSF1, SKI, CD2BP2,
ASPSCR1, PHF10, POLR1G, RTEL1, RTCB, UIMC1, POLR2D, RFC3, DUSP18, WDR5, OSGEP, GCH1, INO80C, MCM5, POU3F2, HSF2, SOX8, ORAI2, MORC3, STAG3, ATF6, ORC6, ABHD14B, SOX3, CHAMP1,
AXIN1, PHF5A, WASHC4, ABL1, NSRP1, GRHL2, PIP4K2B, NFE2L2, INTS11, AFF4, LARP7, RNF220, NAF1, IKZF1, ANXA11, CREB1, GTF2H1, PER2, SNAI2, WDR12, NCBP2, TRAIP, CAMKK1, POLR2C, TRPS1,
ZNF233, ZNF214, RBPJ, NPAS3, ST7, DLD, AHDC1, NFATC1, BRD8, HOXD3, PSMD14, UPF3B, NCAPD2, SPC24, ZNF830, EXO1, DDX53, MCM4, NR2C2, SMAD9, NR1D2, RCC1, VCP, DNTTIP2, POLN,
NELFCD, EIPR1, RUNX1T1, NR0B2, SMARCB1, VPS37A, TDP2, RBFOX3, RAD51C, ARHGEF5, ZNF235, DAG1, HECTD1, SDCBP2, H2AC21, ZNF317, TNRC18, CLSPN, HTATSF1, NFKBIE, XRN2, SLC4A1AP, UBA1, WWOX, SF3B3,
SRSF3, BLM, IP6K2, AUTS2, UBLCP1, NUP42, ZBED8, TADA3, INTS9, PIN1, HIVEP2, METTL14, RBBP5, GTF2A1, SS18L1, H3-4, TP53, RNF111, ANKRD17, RPRD1A, FOXO1, TCEA1, MAGED2, XPOT, TP73,
RAG2, GTF2F2, XAF1, BYSL, NSMF, CREBRF, PPP1R26, PHYHIP, IRAK1, ZRANB3, PTTG1IP, APOBEC3H, MBTD1, SMTN, MYSM1, DAZAP1, IGHMBP2, MED28, NMRAL1, BAG6, SOX30, KLHDC2, DCLRE1C, TRAF4, SUDS3,
CEP350, NEK7, SFR1, DUSP16, DDX59, EGLN2, STK11, CRTC2, HOXA13, PCNP, NR1D1, AGTPBP1, APPBP2, MED25, H2AX, LOC719351, BMAL1, GMEB1, SCNM1, RBPMS, ID4, DDIT3, USP21, DHX38, ETV5,
PBX2, NPAS4, RMI1, GTF3C3, TDRD3, ZBTB4, IPMK, PRMT7, RECQL, SMARCA4, MAGEA10, REXO1, CLOCK, DUSP23, PCID2, TESK2, RTF1, KLF11, PSMB5, MAPK7, HIPK1, TIA1, RRP36, CCNT1, MCIDAS,
THOC5, LOC100426567, BCL7C, KAT5, SOX13, CDCA5, GTF3C1, DYRK2, CCDC86, SRRT, TM7SF3, NAPEPLD, NLRP1, EXOSC2, PDS5A, DAXX, SF1, IL15, TRA2A, RBBP8, KATNBL1, STN1, TAL1, CDK6, CASP14,
GID8, ATXN1, KLF15, ZNF207, NEDD4, EPHX4, BRD9, ARNT2, ATF4, BRPF1, CDKN1A, RRAGC, EAF1, GCHFR, ZNF23, NFAT5, POLR2B, RTP4, NARF, CDKL5, DNAJC9, CDK5R1, SKAP2, KIN, GLI2,
NUDT18, ABCA6, PRPF8, POLQ, FAF1, PPP1R13B, CFLAR, UBQLN1, CIAO2B, MAFF, PHF20L1, GATAD2B, GPS1, RRAGA, NFRKB, RSL24D1, CDK20, ZNF221, KDM3A, TIMMDC1, MSX1, PIK3CB, PHF7, CENPT, GTF2B,
CELF4, PSMB7, TERF2IP, SRSF5, EXOSC4, RBM38, TAF4B, PDS5B, ETS2, UHMK1, ZNF134, LRWD1, TRMT112, STAG1, NOTCH2, HOXC5, NFX1, SMG1, EIF4E, ZNF629, RUNX2, PAX9, STAG2, PELI1, ISX,
SMARCC2, SERTAD2, THRA, FAM193B, NPAT, RNF4, JADE1, BRD2, HDAC11, GFI1B, CSE1L, SIAH2, SMC1B, COMMD5, MESP1, SCAPER, UVSSA, CMTR1, SRSF7, ZKSCAN3, F7FBW6, HNRNPR, XPO1, PHC1, RTCA,
ATE1, ZNF410, LOC114674875, PELP1, NUP43, INAVA, PCGF2, GPN1, SETDB1, L3MBTL1, H1-10, PLEKHG1, FBXO5, SFPQ, PMS2, KLHL8, AMZ2, ONECUT1, PAXX, CDK12, BRWD1, FOXK2, NRL, HOXB1, H1-1,
RXRG, MED13, RBM18, CENPV, EHMT1, RARG, GMNN, SALL1, PRDM14, PFDN2, PTPN11, CELF1, RIT2, NDC80, GEMIN7, PAX2, CBX5, CIC, IRF2, WAC, DUSP26, NOC3L, ESCO2, NUB1, E2F5,
NCBP1, TNIK, NR2F2, PLEKHA8, SYVN1, CBX6, FBXO28, CSRNP1, FOXA1, ORC3, PGAM2, IFT38, QSOX2, EP300, RUNX1, STK39, TMEM201, THRB, ELK3, DNMT1, NR5A1, CHEK2, DCLRE1A, PSMB4, GNL3,
HOXD1, A0A1D5QGH4, AR, RNF2, CCND3, ARL2BP, NHLRC1, ARID2, TCL1A, ECSIT, NPAP1, BUB1, A0A5F8ART4, ATN1, CBX8, CHUK, PSME4, PHF6, RBM7, KIF2A, MYO18B, ADPRS, H2AC16, SP110, GIT2,
NONO, SMC6, PPP1R10, KLHDC3, SIX5, CCNB3, TOP3A, HOXC9, NKX3-1, THAP8, RNASEH2A, SYCP2L, ZNF45, MYOG, TSEN2, MYO6, GTF2E2, SIX2, USP39, TCF21, SKIC3, CHTF18, CDCA7, RBBP7, POLD2,
CCNL2, JUNB, THAP5, REST, KLF1, ITCH, TRIP4, NUAK1, NFATC3, FYTTD1, GTF3A, INKA2, CAMTA2, GATA5, FGF1, TBK1, XRCC1, RMP64, PROX1, CRABP2, RELB, MAK, RARB, SENP1, PUS1,
KMT5B, CETN1, COPS8, BRIP1, FAM76A, ZNF677, TLX3, SEC13, FEZF1, FOSL2, PFKFB3, SCAI, SECISBP2, CCNDBP1, AIRIM, KDM5C, HEY2, RBM15B, DFFB, GTF2IRD1, PARPBP, BRCC3, ELF3, RAB34, TIAM2,
FAN1, GATA4, GTF3C6, TADA1, UBA7, ZNF560, WDR18, SRPK1, CXXC1, SAMHD1, SMAD4, TRIB3, SKP2, CENPF, ZNF771, LUC7L2, TCFL5, AEN, SETDB2, CEP164, ZNF184, GLRX2, APTX, PTPN14, SMARCD2,
RCOR1, IWS1, STRADB, ARL2, A0A5F8AA05, MACROH2A1, FOXP4, MAP1S, WTAP, HMGN3, PARP2, KAT2B, LOC701413, OGG1, TBL1Y, LRRC32, NBN, BPTF, ZNF281, ASF1A, H2AC1, ZNF444, XRCC6, MYCL, HELB,
RPL27, CDK4, NCAPH, EDC4, POLA2, UROD, MACROH2A2, NELFB, ZUP1, PARP3, LOC705273, DPF3, ZNF226, H2AC7, NECAB1, DDB1, KLF3, PPP1CC, HUWE1, TBX18, THYN1, MDN1, SMARCE1, ZEB2, SUFU,
ERG, DACT1, DHX33, TMA16, XAB2, RHOXF1, QRICH1, HOXB9, JAK2, CIZ1, CDKL1, STRN3, DHX36, H2AC13, PAX8, EN1, TASL, ZBTB11, XPA, GLO1, ESRRA, NCOA3, PHAX, SIRT6, DCK,
ASH2L, MIOS, LOC711566, NR1I2, EIF4A3, ESPL1, MBD5, RRM2, APOBEC2, EHF, CD274, USF1, KHDRBS3, USP45, PAK1, CPNE3, PHC3, CDK3, ELL3, EN2, NME7, ONECUT2, KLF8, ARIH2, MED4,
RUVBL2, DEAF1, ARB2A, NUCKS1, BOP1, NFYB, ASXL2, CDCA4, SPRTN, HDGF, NR2C2AP, BCL11B, ERF, PYDC2, CCNY, ITPR3, S100A4, STK17B, NANS, RAD54L, NR4A2, APOLD1, PRMT2, DHX16, PIMREG,
LACTB2, SKIL, SETX, ZBTB21, ZMYND11, NOP58, CLK2, ACTL6A, PAX6, TOPORS, WBP4, SOX6, ELAC1, CTNNBL1, PBX1, MKI67, KDM4B, PGBD5, CFAP20, GLYR1, GATAD2A, FAM47E, PES1, MASP1, REPIN1,
PPARD, EXOSC8, SMC3, TCERG1, MLH1, ATAD2, CDK1, NOTCH4, NOP56, TCF4, ZNF248, GTF2A2, MFAP1, BNC1, PYM1, TXNL4B, DDX55, ZNF473, INTS3, DNMT3B, CHD8, VHL, ZNF609, UPRT, PTPN2,
CHD6, ANKS1B, CELF2, SMAD1, HNRNPA1, MLX, DND1, SYAP1, KEAP1, NUP85, TSHZ3, PAX3, DNAJB6, VWCE, FOXA2, NFIB, IQSEC1, MBD6, JPH1, CLK1, ZNF639, POLE, PRDM1, C1H1orf174, WDR33,
ELL, KPNA3, PRRX1, MCRS1, HNF1B, GCFC2, LEO1, BUD31, RSF1, NSUN5, CCNF, RBM26, HNRNPL, TERF1, ZBTB48, ABTB2, ID3, WDR27, CRTC1, BAZ1B, DMTF1, ACSS2, KLF9, PGR, ZWINT,
XRRA1, YOD1, SIAH1, PQBP1, ANKRD11, RBM24, GCNA, LGALS3, LIG1, APEX1, ADK, ECPAS, ZMYM3, CCNH, TGIF2, A0A1D5RJ78, POLR1C, TLE3, POLR3H, RBM22, UPF1, RNF112, NUP62, NXT2, SLX4,
RGS10, SBDS, BRCA1, PPRC1, SF3A1, JMJD6, LOC115945177, TAF15, SART1, RAD9A, NRF1, POLE2, RFC1, AKR1B1, BTBD10, DCPS, BARX2, HIF1AN, PDXK, ICE2, ATM, PCNA, C3H7orf25, PRC1, NABP2,
CDC7, POLR3G, KDM5B, NFYA, PRDM16, FAM114A1, FBXO11, RALYL, SUPT5H, VPS37C, UBP1, THAP4, BAG1, TENT5C, TAF6L, NFIX, USP28, FAHD1, AURKAIP1, KLK6, MAX, SMAD2, PSMB1, SF3A2, SYNE1,
COPS5, BRMS1L, DNTT, NABP1, GRWD1, PPP1R14A, TCF12, HEYL, ZNF432, NF2, TESC, ZNF22, CDC34, EYA3, ZBTB18, MCM3AP, ZMYM2, FLI1, EMD, PRDM15, FRK, OTX2, MUTYH, KMT5C, ARFGEF1,
ATOH8, ZHX1, PAX5, PWWP2A, ZNF573, THOC3, PPP1CB, MDM2, USB1, LOC711652, BCL7A, RCOR3, MXI1, MED16, DDX21, MYT1, NIFK, TGIF1, POLE4, POGK, SRSF9, SH3RF3, RBM19, RBMX2, ADD1,
SMAD5, R3HDM2, SHFL, NKAP, ABCF1, LIMD1, NEXMIF, PLCB3, YAP1, RMND5A, LDB2, MORF4L2, CCNE1, ZNF672, E2F6, MAPKAP1, ZNF24, DSN1, MSC, KDM1A, REXO4, IRF4, PGAP6, COPRS, THOC1,
CCAR2, LIG3, LOC713490, MAF1, S100B, TSNAX, POLR3A, FIRRM, GET3, CCDC62, AEBP2, TRIM41, TPRN, PRMT5, PRPF31, ZBTB8B, SMC2, ATG16L2, CSTF3, BANP, RNF40, NMNAT1, NOL3, KMT2E, AKNA,
FADD, RANBP2, RCHY1, SPHK2, DSCC1, POLR2G, EEF1AKMT2, TSLIG2, CUL2, BIRC3, ELAC2, LOC712843, CEBPG, PRRC2A, H2AC8, TAF5, FOXC1, OLFM4, MPHOSPH8, ZNF229, ZNF423, SNRPA1, ZNF322, AKT1, PPP2CB,
BEX4, MMS19, LOXL2, ATF6B, RAD1, TP63, TRIM26, LCOR, ZBTB42, NELFA, POR, SLF2, DGCR8, TENT4A, ENTREP3, NSA2, CALML6, POGLUT2, RUNX3, PAPOLA, VGLL1, EXO5, RARA, MAFK, IMP4,
TAOK2, HTR2B, PHOX2B, PIWIL4, STAU2, RRP1B, IPO9, TRIM33, XPO4, IKZF4, HOXA9, TXNRD3, FANCM, ZNF502, FOXJ2, DEPDC1, BAG3, PRDM5, RORC, NMRK2, INTS6, MAU2, METTL3, RFX3, HOXB2,
TRRAP, PYGO2, EIF2AK1, RAI14, ZNF512B, SAP30BP, HOXC6, HOXA10, CEBPB, HOXA6, A0A5F7ZQX1, MPLKIP, SERPINB13, NR4A3, MED15, CDK2AP1, GLIS1, C19H19orf84, TFEC, C6H5orf24, FOXL2, TBXT, NEK1, RUVBL1, CPEB1,
CERS4, CIAPIN1, SNAPC2, CENPW, MSH6, PTOV1, UACA, GABPB2, DCAF17, PER1, HNRNPK, PRKCB, RRP8, CHD1L, ATRIP, SIN3A, ZNF471, PCGF3, KCTD13, SEC14L2, PPIL4, U2AF2, SUPT7L, NCAPG2, A0A1D5QAR4,
GPER1, SUV39H1, UBN1, HELZ2, TOPBP1, MBD3, NOL6, PM20D2, UBE2Z, ZPR1, MCM6, SMARCA2, KIAA1143, TRIM28, ALOX5, H2AC20, ERBB2, GCAT, WDR13, KMT5A, MYOD1, PAK2, VEZT, CENPB, RACK1,
H2AZ1, PSMA4, STOX1, RFX1, HOXC10, SMARCAL1, PLPPR1, LEF1, RECQL5, ZNF462, RIOX2, TERF2, LIN37, PNMA8A, SMOX, KLLN, ID1, SMAD3, UBE2N, CUL4B, RBM11, PARG, ADAR, HTT, DCAF6,
CHD3, TAF6, NR2E3, PRPF6, TDG, METTL22, SLBP, L3MBTL3, BIRC2, UBE2M, NR3C1, MIDEAS, EPB41L2, NAV2, MRGBP, FCHO1, CEP162, PPP2R5C, PUM1, GINS3, MCM8, ZNF12, TEAD1, NR1H3, KAT8,
SP3, USP10, STAT3, GSC, PSMB8, DEK, AKT2, TCF7L2, AHCTF1, SENP6, PTPN6, RNF113A, POLR3C, SPATA4, MMS22L, LYAR, HIVEP1, LYSMD1, SIRT7, TOP2A, RANGRF, RAD21, HNRNPUL2, ZNF622, GMIP,
NFYC, FANCF, CAPG, STAMBP, ELL2, PPP2R3C, PRMT6, OLFM2, MAPK3, GUCY1A1, AMMECR1, POLR1H, TCEAL1, DDX23, NR2F6, TAF8, XPC, HDAC2, PPM1D, KHDRBS1, ZC3HC1, THRAP3, ELP5, ZNF438, PFKFB2,
CIRBP, EZH1, TAF13, LIMK2, POU3F1, HOXB8, STK4, HAND1, SRSF10, KIF23, BBX, PLAA, TICRR, NEK2, POLR1F, HINFP, MYPN, HSPB8, ERCC2, STAT6, LIN28B, UBQLN4, BCLAF1, SETD1B, ATXN1L,
TIAM1, OGFOD1, SOX9, SCEL, NR4A1, ESR2, E2F4, RNF34, MDC1, GTF2E1, FOXR2, INPP4A, MDFIC, ZIC3, PALM, MED7, CDC14B, SOX11, GSS, DIMT1, BRMS1, CTDP1, ZNF671, MRNIP, ZNF354C,
CGAS, MYF5, SIRT2, RB1, IKZF3, CHAF1B, EAPP, USP11, LOC106994494, DPH3, CDCA7L, POP5, NEIL2, EPAS1, CRY1, DDX11, ANAPC2, SERGEF, SF3B6

Genes annotated directly: is active in, IBA (51):
- ZBTB37 (zinc finger and BTB domain containing 37)
- TRMT10C (tRNA methyltransferase 10C, mitochondrial RNase P subunit)
- ZBTB2 (zinc finger and BTB domain containing 2)
- ZC3H6 (zinc finger CCCH-type containing 6)
- MYO16 (myosin XVI)
- SRSF11 (serine and arginine rich splicing factor 11)
- A0A1D5QUX7
- SLA (Src like adaptor)
- ZNF337 (zinc finger protein 337)
- GCKR (glucokinase regulator)
- BCL6B (BCL6B transcription repressor)
- ITGB3BP (integrin subunit beta 3 binding protein)
- RPS6KB2 (ribosomal protein S6 kinase B2)
- TRMT10B (tRNA methyltransferase 10B)
- PSME1 (proteasome activator subunit 1)
- ZBTB39 (zinc finger and BTB domain containing 39)
- NOLC1 (nucleolar and coiled-body phosphoprotein 1)
- RNASEH2B (ribonuclease H2 subunit B)
- ZBTB45 (zinc finger and BTB domain containing 45)
- ZBTB17 (zinc finger and BTB domain containing 17)
- LOC720024 (uncharacterized LOC720024)
- ZNF648 (zinc finger protein 648)
- ZBTB20 (zinc finger and BTB domain containing 20)
- EID2B (EP300 interacting inhibitor of differentiation 2B)
- MAML3 (mastermind like transcriptional coactivator 3)
- ZNF572 (zinc finger protein 572)
- ZBTB49 (zinc finger and BTB domain containing 49)
- TRIM56 (tripartite motif containing 56)
- YTHDC1 (YTH N6-methyladenosine RNA binding protein C1)
- OAS2 (2'-5'-oligoadenylate synthetase 2)
- SPIN4 (spindlin family member 4)
- LOC114672186
- GRSF1 (G-rich RNA sequence binding factor 1)
- RBM12B (RNA binding motif protein 12B)
- DTX4 (deltex E3 ubiquitin ligase 4)
- SUGP1 (SURP and G-patch domain containing 1)
- GRAP (GRB2 related adaptor protein)
- NPM3 (nucleophosmin/nucleoplasmin 3)
- SPIN3 (spindlin family member 3)
- ZNF510 (zinc finger protein 510)
- OASL (2'-5'-oligoadenylate synthetase like)
- ZBTB26 (zinc finger and BTB domain containing 26)
- LOC720791
- RNPS1 (RNA binding protein with serine rich domain 1)
- LOC705611
- A0A5F8ASQ7
- MLLT11 (MLLT11 transcription factor 7 cofactor)
- HOXA4 (homeobox A4)
- A0A1D5QC84
- A0A1D5QVW9
- SFSWAP (splicing factor SWAP)

Genes annotated directly: located in, IEA | is active in, IBA (26):
BCL6, GRAP2, HEXIM2, MIER1, MIER2, MTA2, NICN1, NPM1, OAS3, PIAS4, PPP4R3B, PRR14, PSME3, PYHIN1, RBM12, RPS6KA1, RPS6KA2, RPS6KA3, RPS6KA4, RPS6KA5, RPS6KA6, SART3, TAF1D, TRMT10A, ZC3H4,
ZMIZ1

Genes annotated directly: is active in, IEA (6):
- CASC3 (CASC3 exon junction complex subunit)
- CDK5RAP1 (CDK5 regulatory subunit associated protein 1)
- KPNA1 (karyopherin subunit alpha 1)
- MDM4 (MDM4 regulator of p53)
- MYG1 (MYG1 exonuclease)
- RAD54B (RAD54 homolog B)

Genes annotated directly: is active in, IEA | located in, IEA (8):
TRIM72, TUT1, CDK7, RNMT, POLR2A, SAE1, UBA2, MLXIPL
